pore complex
Macaca mulatta, Gene Ontology annotations

A protein complex providing a discrete opening in a membrane that allows the passage of gases and/or liquids.

Identifier: GO:0046930
Synonyms: pore
Parent terms: is a membrane protein complex
Child terms with annotated genes: membrane attack complex (7); mitochondrial permeability transition pore complex (7); glomerular endothelium fenestra (1)
Aspect: cellular component
Evidence codes: IBA biological aspect of ancestor; IEA electronic annotation; ISS sequence or structural similarity

Genes annotated directly (2):
- BAX (BCL2 associated X, apoptosis regulator): part of, ISS
- PLEKHA7 (pleckstrin homology domain containing A7): part of, IBA; IEA

Genes annotated directly: part of, IEA (4):
ADAM10, BCL2, PDZD11, TSPAN33

Further genes annotated to more specific terms (14):
- C5 (complement C5)
- C9 (complement C9)
- C6 (complement C6)
- SLC25A4 (solute carrier family 25 member 4)
- SPG7 (SPG7 matrix AAA peptidase subunit, paraplegin)
- CD34 (CD34 molecule)
- C8B (complement C8 beta chain)
- LOC719811 (ADP/ATP translocase 3)
- C8A (complement C8 alpha chain)
- SLC25A31 (solute carrier family 25 member 31)
- C8G (complement C8 gamma chain)
- C7 (complement C7)
- SLC25A43 (solute carrier family 25 member 43)
- PPIF (peptidylprolyl isomerase F)
